# REACTOME_DAG1_GLYCOSYLATIONS

Organism: Mus musculus
Source: MSigDB 2026.2.Mm, Reactome pathways

DAG1 glycosylations

Members (18):
- B3galnt2 (UDP-GalNAc:betaGlcNAc beta 1,3-galactosaminyltransferase, polypeptide 2)
- Large1 (LARGE xylosyl- and glucuronyltransferase 1)
- Crppa (CDP-L-ribitol pyrophosphorylase A)
- Fktn (fukutin)
- Pomgnt1 (protein O-linked mannose beta 1,2-N-acetylglucosaminyltransferase)
- B4gat1 (beta-1,4-glucuronyltransferase 1)
- Pomt1 (protein-O-mannosyltransferase 1)
- Slc35a4 (solute carrier family 35, member A4)
- Mgat5b (mannoside acetylglucosaminyltransferase 5, isoenzyme B)
- Dag1 (dystroglycan 1)
- Pomk (protein-O-mannose kinase)
- Fkrp (fukutin related protein)
- Pomgnt2 (protein O-linked mannose beta 1,4-N-acetylglucosaminyltransferase 2)
- Slc35a1 (solute carrier family 35 (CMP-sialic acid transporter), member 1)
- Chst10 (carbohydrate sulfotransferase 10)
- Pomt2 (protein-O-mannosyltransferase 2)
- Large2 (LARGE xylosyl- and glucuronyltransferase 2)
- Rxylt1 (ribitol xylosyltransferase 1)

Exact source: R-MMU-8931838
